ZNF853 (zinc finger protein 853)
Homo sapiens, ChEA3 tissue library, fibroblast

Content: genes co-expressed with the factor in samples of this tissue

Co-expressed genes (300):
CLSTN3, SHC2, DCHS1, STRN4, SMO, EBF4, GGT7, BRSK1, FAM171A2, ITM2C, FBXL19, PLCG1, EVL, DLG4, GOLGA2P7, ZNF787, TMEM132A, VASH1, ADGRB2, ATXN7L3, KDM5C, LTBP4, SEMA4C, GTF3C1, LONP1,
SLC12A7, EFNB3, ROR2, ZNF512B, RNF40, SLC22A17, EEF2, MSI2, ROBO1, CPXM1, MAZ, DUSP15, BMF, PBX2, MTA1, GDI1, TMEM259, MEX3B, SBF1, LLGL1, RNF144A, MEGF8, CHD4, OBSCN, HOXC12,
DDX17, SNRNP70, MDFI, KSR1, DDX41, SULF2, COL4A6, LDB1, SLC23A2, GTPBP1, DIPK1B, ARHGAP39, LRRC4B, TTYH3, ADGRL1, B4GALNT4, CIRBP, PDZRN4, NEURL4, DTX3, ZSWIM4, PRRC2B, MERTK, SCAP, SLC25A29,
COL18A1, REPIN1, NLGN2, DHX30, PKN1, AKAP8L, KDM6B, ZIC5, MLLT6, CXXC4, MAML1, H1-10, TAOK2, ZMYND8, PRRC2A, MEX3A, USP19, SALL4P5, COL4A5, FAM168A, CORO7, STMN3, GRAMD1A, RP11-407P15.2, PPP1R9B,
RP11-82H13.2, ATF4, WDR82, GSC, RP11-629O1.3, PTK7, SPIN2A, OLFM2, AGRN, FOXP4, SUPT5H, IRF2BP1, HYOU1, CRACD, GRK2, SIGLEC20P, ZNF777, AC096553.5, BRD1, KIFC2, REPS2, USP11, DUSP8, MACROH2A2, TSPAN7,
APP, TRRAP, NKD2, SDK1, ZNF316, NECTIN2, ZNF469, LONRF3, LRIG1, RP11-69M1.4, SMARCE1P2, ACNATP, C11orf96, ATMIN, COL25A1, BCL9, AKT2, FKBP8, PFKFB3, SH3PXD2B, NKX3-2, SEPTIN5, COL5A2, FAM131B, SYNDIG1,
SMG5, PITPNM1, BAG6, RP11-154D9.1, RABL6, ARVCF, FBXO41, HEPH, KIF26B, EPHB2, REXO1, CPSF1, KMT2B, LSAMP, AC006499.5, SPINDOC, FAM193B, GHRHR, COL22A1, PTPRS, PER1, LL22NC03-30E12.13, PROX2, MARCKSL1, KCNJ4,
NSMF, SREBF2, AC144838.2, MMP13, EHMT2, CTDP1, VN1R38P, BAHD1, PIM1, MED24, FXYD6, SLAIN1, ZSWIM8, DGCR2, ZNF768, PRDM11, GNAS, ZNF609, SEPTIN8, POU3F3, DBN1, DAPK3, IGFBP2, BCR, CA11,
BARX1, STAT5B, DVL3, STUM, RPL21P104, IGLV1-62, GAPDHP47, MYH10, UNC5C, CDC42BPB, ZC3H7B, DAB2IP, SYMPK, LEMD2, SPTAN1, LAPTM4B, CAMSAP3, GOLM1, TAS2R38, TCF20, KCTD2, AP3D1, TCF3, ZNF282, SLC22A6,
GNB1, PRR12, SIN3B, SENP3, TNFSF11, NCK2, HR, JUN, SEC31B, CCAR2, ADD1, ZNF711, PPP6R2, SP8, LDLRAD4, MIB2, INTS1, CHD8, ATXN2L, MAPK8IP3, VWA1, RP11-744J10.2, SLC4A2, PRSS12, CHD3,
PTPRU, ABR, PSD, TMEM63B, FGF16, RP11-51L5.4, ZBTB12, BTBD2, KLHDC3, WDR6, ARFGAP1, EPHB4, LMTK3, CHST11, SF3A1, PODXL2, CLSTN1, USF2, TRAF4, SMARCA4, MAPK8IP1, ACIN1, CTB-50L17.10, MTND4P6, DOT1L,
GTF2IP4, SCAMP5, EMILIN1, ELOVL2, BMP8B, RALGDS, ZNF703, ASCL5, SNRNP200, TAB1, ILF3, PELP1, TBKBP1, UBTF, CACNA1H, TRBV6-9, PCDH19, MTMR3, DPYSL4, ATF3, NUMA1, PNMA8A, HECTD4, MTA2, SCAF1
